Organism: Homo sapiens
Source: ChEA3 tissue library, innate immunity
Content: genes co-expressed with the factor in samples of this tissue

Co-expressed genes (299):
AL589743.1, ERF, RTN4RL2, RP11-299H22.3, RP11-274B21.2, DCAF8L2, MPZ, PVRIG2P, CICP16, PPAN-P2RY11, MTND2P28, ZBTB7A, RP11-206L10.2, SETD1A, RP11-259G18.2, NBEAL1, RP11-1007J8.1, TRIB1, ARAP3, AC009065.1, CIC, RP11-384K6.6, KMT2B, FAM157A, BRD4,
MAP2K7, FBXL13, FGFRL1, SAMD4B, MEF2D, SPDYE5, HMGA1, DUXAP9, KMT2D, ATXN2L, IRF5P1, NTSR1, DOT1L, CNOT3, SRCAP, ABC13-47488600E17.1, MTATP6P1, MBD6, RP11-96J15.1, AL365181.1, RAD23A, ISL2, AC006116.20, OR7E94P, ADGB,
UBALD1, KLF3P1, CTD-2135J3.4, RP11-291L22.9, RPL28, HIVEP3, RP11-299H22.4, TMEM158, FBRS, TGFB1, PRAME, KCTD13, SUMO2P17, GTF2IP20, RNF44, LOXHD1, RP11-792A8.1, GP6, SYVN1, SYF2P2, JSRP1, POM121, CBARP, ADGRB1, AC097721.1,
TIMP1, SF3B4, MT-ND1, NTNG2, TRERF1, HNRNPA1P68, HCFC1, MBD1, SEMA3F, FBXO46, PRR12, AC141586.5, FBRSL1, AC021876.4, FOXP4, SOX7, NFIC, EP400, PTX4, MCTP2, CTD-2369P2.12, POLR2J3, MT-CO2, RDH13, SF3A2,
RP3-521E19.3, C22orf42, GSK3A, GTF2IP12, SH3BP2, RP11-259G18.3, NPIPB5, CMTM1, AC073135.3, PHF12, CFAP58, SPDYE6, PTP4A3, ERCC1, DAZAP1, IRGQ, GATAD2A, SNAPC4, MT-ND2, PMS2P3, RP11-392A14.9, PRRC2A, MED12, FRG2FP, LENG8,
SETD1B, SRRM5, INO80B, S1PR3, GTF2IP13, ALG1L13P, PRR14, POM121C, WASH7P, SPDYE16, DHX34, SLC12A6, CRTC2, USP36, FBXL19, FAM193A, AGAP6, U2AF2, SLC9A1, HNRNPA1P76, ADM2, CTB-75G16.1, JARID2, RAVER1, MZF1,
CARD8, CCDC163, RRN3P2, PROSER3, LAT, BICRA, ADGRG3, RP11-382A18.3, RP11-354B3.1, BANF1P1, BAG6, CCDC88C, PPRC1, BRPF1, SAMD10, IGFN1, LA16C-431H6.6, SPEN, RP11-486B10.4, REXO1, RAB40C, CDH24, EGR1, UBALD2, RFX1,
CAPN15, LY6G5B, KCNV2, SATB2, RPL32P3, DDA1, RP11-274B21.4, HDAC7, TNFSF14, RAC2, RPS17, SZT2, OLIG1, SUPT6H, WIZ, TRIM33, SYNJ2, PTPN7, DOCK5, CDKN2A, MT-ND4, UBE2V1, FOSL1, DDX39B, PTPN23,
MTCO1P28, RPL23A, KRTAP4-16, RP11-395L14.13, FAM229A, PRSS53, BNIP3P4, CTC-471F3.5, RP1-37E16.12, FOSL1P1, FAM193B, EGR2, RP11-59H1.1, RP11-759F5.1, CHERP, SEC16A, TRIM56, ATG4B, FIZ1, MAGEA7P, RP11-1259L22.2, ZNF865, AC068491.3, CICP14, BNIP3P6,
VPS37B, TAF10, PDLIM7, MGRN1, RP1-134O19.3, SRP72, CCNK, GS1-184P14.2, RP11-802O23.4, PLEKHM1P1, CCDC57, NPIPB11, SERTAD4BP, SNRPA, TBC1D10B, TAS2R5, PHLDA1, AC004057.1, TMC8, ZBTB7B, LLNLR-304A6.2, RP11-616K22.1, ZNF384, XRCC1, MPV17L,
PER2, AHDC1, DBF4B, GARS1, PNPLA1, SP2, CKS1BP3, STX1A, GTPBP2, RPS26P11, MYC, AC004980.7, SMIM43, RGPD2, SUMO2P14, ANKRD18DP, RPL7P3, CLDN15, ATXN2, NACC1, WDR90, RP11-267N12.2, OTUD7B, KDM5C, RPL37,
OGG1, CASS4, TMPRSS11CP, RPL27, CEBPZOS, TUT7, KDM6B, UBE2I, SRPRA, NPIPB3, KRT80, CEP85, GATA2, OR7E38P, RP1-315G1.1, GIGYF1, TTLL3, DTX2P1, FCF1P7, TRIB3, ZMIZ2, ELANE, RP11-317B3.2, TSNARE1

Transcription factor: OLIG2 (oligodendrocyte transcription factor 2)
